Organism: Canis lupus familiaris
Source: Gene Ontology annotations
Aspect: biological process
Evidence codes: IBA biological aspect of ancestor; IEA electronic annotation

Genes annotated directly (7):
- CHAC1: involved in, IEA; IBA
- CHAC2: involved in, IEA; IBA
- CNDP2 (carnosine dipeptidase 2): involved in, IEA
- GGT1 (gamma-glutamyltransferase 1): involved in, IEA
- GGT5 (gamma-glutamyltransferase 5): involved in, IEA
- GGT7 (gamma-glutamyltransferase 7): involved in, IEA; IBA
- OPLAH (5-oxoprolinase, ATP-hydrolysing): involved in, IBA; IEA

GO term: glutathione catabolic process
The chemical reactions and pathways resulting in the breakdown of glutathione, the tripeptide glutamylcysteinylglycine, which acts as a coenzyme for some enzymes and as an antioxidant in the protection of sulfhydryl groups in enzymes and other proteins.
Identifier: GO:0006751
Synonyms: glutathione breakdown; glutathione catabolism; glutathione degradation
Parent terms: is a glutathione metabolic process; is a modified amino acid catabolic process; is a sulfur compound catabolic process
